Transcription factor: ZNF41 (zinc finger protein 41)
Species: Homo sapiens
Database: ChEA3 tissue library, osteoblast
Content: genes co-expressed with the factor in samples of this tissue

Co-expressed genes (300):
MTDH, BTBD7, AP1G1, SPTLC1, KLHL20, MAN1A2, SYNJ1, DNAJC3, ATRN, KLHDC10, TMEM117, RBAK, EDEM3, MTMR9, CAMSAP2, SEC24B, ELMOD2, RAB6A, RELCH, LATS1, ZNF25, AKAP11, POLR3B, ZMYND11, GSK3B,
MFAP3, MAP9, FHIP2A, USP47, UBR3, TRAPPC11, IBTK, UTP14C, SOS2, BMPR2, PABIR1, SETD7, PDZD8, TASOR2, URI1, ZMPSTE24, MMGT1, BACE1, CLOCK, ZNF134, KIAA0232, KIF1B, PRDM10, AFF4, ZNF827,
WDR47, SEC24D, ZNF542P, NAP1L3, RALGAPB, UFL1, PTAR1, WWP1, LEMD3, EPRS1, ZHX1, FNDC3B, KLHL9, GNG12, FKTN, RSPRY1, ARMCX5, MBLAC2, ARHGAP35, TMEM181, PLEKHA8, BAG5, RHBDD1, HCFC2, RNF111,
PRDM2, BRD10, DPY19L3, PPP1R12A, COG5, FAM120A, MAP4K5, XPR1, DDI2, SLC30A9, USP38, TMX3, KMT5B, KDM1B, ZDHHC21, YTHDF3, DICER1, BRAF, SHOC2, YAP1, LPGAT1, UBE3A, TMTC3, SOS1, PAFAH1B1,
MBNL1, ZBTB11, PJA2, SLC9A6, PHF20L1, SGMS2, ZNF398, MAPK1, SEL1L, ZNF260, AMMECR1L, TMED10, TNKS2, RP11-113D6.10, CLCC1, STAM2, ZNF112, SEC31A, GNAQ, SYNC, SCAF11, EXOC5, MAP1A, RNF216, ARFIP1,
CILK1, RNF19A, SLAIN2, CCDC6, SSR1, ZNF304, ZNF433, CCNT2, TMEM43, KIDINS220, GPCPD1, ZNF615, ZNF518A, WDFY1, BICRAL, NIPBL, CALU, LMBR1, NEMF, SCYL2, TMEM168, PPP2R5E, CTNND1, AMMECR1, ZFP69,
DGKI, RAB3GAP2, ENTPD5, ZMYM4, TRIP11, LMTK2, TM9SF3, MTF1, ZNF155, PTPN21, ANO6, SETD2, EXOC8, JRKL, CEP290, GAREM1, MIA3, FAM120B, ZNF507, MBTPS2, HYCC2, TAOK1, ZNF12, ARB2A, TMCC1,
GIT2, MTPN, ANKRD50, KRAS, GALNT4, TRAF6, CLCN3, CASD1, FAR1, ARCN1, MYO1B, CTTNBP2NL, HOOK3, AP4E1, PRR14L, TMEM260, SPOPL, VCAN, CMTR2, CASK, ALDH1L2, IDE, SLC39A6, ZBTB14, HIPK1,
GTF2A1, ZNF623, ZNF81, FBXO30, EXD2, DSTYK, CCSER2, MON2, ZNF449, ATXN1, RC3H2, GOLIM4, ZNF148, PICALM, PALS1, ZNF146, RAB3GAP1, DDX6, PBRM1, ZNF800, ZBTB21, NUFIP2, CUL5, TM9SF2, SMARCAD1,
EFR3A, INO80, MORC3, CFAP97, ZBTB6, ASH1L, OTUD4, ZNF354C, UGGT2, FZD7, FOXJ2, YY2, ANKRD17, WDR44, OCRL, FBXO11, CCDC47, ZKSCAN2, PRKACB, PAK2, ZNF616, USP7, DSTNP1, ATR, ZNF597,
DPP8, UGGT1, CRYBG3, ZFHX4, RNF139, KIFAP3, UBR1, ATF7, CCDC186, UBE3C, ATXN7, ATF6, IQGAP1, ATP11B, RBFOX2, SECISBP2L, SIPA1L1, N4BP1, XPOT, RNF6, LCA5, COG3, FECH, RGPD6, PDIK1L,
LUZP1, MINDY2, FN1, PABPC5, SLC33A1, ZFR, HIVEP1, RAB10, TMED7, BPTF, GNB4, ADAMTS2, STX6, PDLIM5, ZC2HC1A, PUM1, SENP6, RBM41, ENAH, ZNF441, SPECC1L, UBE4A, FERMT2, PDPK1, ZNF491
